Pathway: NIK-->noncanonical NF-kB signaling
Species: Rattus norvegicus
Database: Reactome, Enrichment Map gene sets
Identifier: R-RNO-5676590.1
Note: members projected from human orthologs

Genes (46):
Adrm1, Btrc, Chuk, Cul1, Fbxw11, Map3k14, Nfkb2, Psma1, Psma2, Psma3, Psma4, Psma5, Psma6, Psma7, Psmb1, Psmb2, Psmb3, Psmb4, Psmb5, Psmb6, Psmb6l1, Psmb7, Psmc1, Psmc2, Psmc3,
Psmc4, Psmc5, Psmc6, Psmd1, Psmd11, Psmd12, Psmd13, Psmd14, Psmd2, Psmd3, Psmd6, Psmd7, Psmd8, Relb, Rps27a, Skp1, Uba3, Ubb, Ubbl1, Ubc, Ube2m
